Organism: Homo sapiens
Source: GenCC gene-disease validity submissions

Genes (1):
- NOTCH3 (notch receptor 3): limited (autosomal dominant, G2P) PMID:23731542 PMID:33509954

Disease: myofibromatosis, infantile, 2
Identifier: MONDO:0014122
